Organism: Mus musculus
Source: miEAA, GO Annotations indirect mature

microRNAs (8):
mmu-miR-297a-5p, mmu-miR-340-5p, mmu-miR-19b-3p, mmu-miR-153-3p, mmu-let-7b-5p, mmu-miR-301b-3p, mmu-miR-15a-5p, mmu-miR-24-3p

microRNA set: Myb complex (GO:0031523)
